Organism: Mus musculus
Source: MSigDB 2026.2.Mm, GO biological process

Members (5):
- Ptgr1 (prostaglandin reductase 1)
- Alox12 (arachidonate 12-lipoxygenase)
- Cyp4f18 (cytochrome P450, family 4, subfamily f, polypeptide 18)
- Alox8 (arachidonate 8-lipoxygenase)
- Alox15 (arachidonate 15-lipoxygenase)

Gene list: GOBP_LIPOXIN_A4_METABOLIC_PROCESS
lipoxin A4 metabolic process
Exact source: GO:2001302
